Organism: Macaca mulatta
Source: Gene Ontology annotations
Aspect: molecular function
Evidence codes: IEA electronic annotation

Genes annotated directly (2):
- CS (citrate synthase): enables, IEA
- ACLY (ATP citrate lyase): enables, IEA

Further genes annotated to more specific terms (3):
CLYBL, HMGCS1, HMGCS2

GO term: acyltransferase activity, acyl groups converted into alkyl on transfer
Catalysis of the transfer of an acyl group from one compound (donor) to another (acceptor), with the acyl group being converted into alkyl on transfer.
Identifier: GO:0046912
Synonyms: acyltransferase, acyl groups converted into alkyl on transfer; transferase activity, transferring acyl groups, acyl groups converted into alkyl on transfer
Parent terms: is a acyltransferase activity
Child terms with annotated genes: ATP citrate synthase activity (1); hydroxymethylglutaryl-CoA synthase activity (2); malate synthase activity (1); citrate synthase activity (1)
